786O
Homo sapiens, Harmonizome dataset DepMap CRISPR Gene Dependency

Renal Clear Cell Carcinoma cell line (Cancer Dependency Map)

Link: https://depmap.org/portal/cell_line/ACH-000649
Set type: cell line
Association: gene-cell line associations by sensitivity of cell line to gene knockdown
Measurement: relative cell proliferation

Genes (300):
EPAS1, TNFSF10, BACH1, MELK, SEC23A, BCL10, ZNF526, CARD10, POGK, AVPR2, THAP7, STEAP3, ARNT, SEC23IP, CYB561D2, OR2A2, ATP6V0A2, TNS1, DYM, PAK4, ZDHHC17, BPHL, CERT1, UFSP2, TM9SF3,
MALT1, CHUK, IMPDH1, PTGDR2, MIF4GD, TXNDC17, SPG21, SALL1, PTPN20, TMEM147, TMCC3, TMEM132B, TCAF1, PRKN, ZNF506, CDH2, MAS1L, PAX8, TMEM35B, KLF6, SLC39A1, PAFAH1B3, SLC39A9, PWWP3A, KIR3DL2,
GAST, RPS6KB2, DDRGK1, PRKCI, STK24, PARD3, SPTLC2, LIF, HYAL1, KLHDC7A, WASHC2C, SLC1A5, PTPN13, EIF2AK2, KIFC1, SFI1, DOCK7, MCC, ARHGAP39, ALG12, CTNND1, LRRTM2, FOXP1, PRKD3, CPSF7,
HBP1, PHACTR4, DISC1, PLSCR4, ZNF77, L2HGDH, RAB18, POLE4, SEC31A, CHPF2, INPP5K, MPDU1, GDI2, SURF4, VAC14, NPY5R, TAPBPL, TPCN1, SOCS3, CYTH2, PNMA6A, ZNF778, PLG, SEPTIN9, GMEB2,
ABCA1, TAGLN2, HEATR6, HNF1B, GNB2, SLC15A3, ZYX, CIPC, SLC75A1, LTN1, SLC10A7, GMEB1, PARD6B, USH1G, COL20A1, WDR89, FOXH1, TACR2, PCDHGC5, FCHO2, SSR1, SAR1A, DPM1, RHD, DZIP1L,
VKORC1L1, DUOX2, UBE2G2, SCRG1, SCHIP1, WBP1L, ZNF638, TUBA3E, GTF3C6, CLDN4, GNG3, CCDC69, RASAL3, DERL2, FKBP2, ASB10, MYO19, OR2G6, TENT4B, ACAN, COG6, SOCS4, CHST10, OR4N5, CRYGB,
OR5H6, RAB5C, LCN12, SSH3, GGA2, PCDHAC2, MR1, CCK, AIP, AMPH, TRPV6, ESCO2, SLC25A28, NCOA5, ATAD2, SPANXB1, CHCHD5, TTBK2, NEMF, JADE1, IER3IP1, OR2T29, AQP12B, SLC25A45, GZF1,
ABCG4, PLPPR5, ZC3HAV1, TRAF6, OR5H15, ADCY7, ZCWPW2, ZDHHC11, CXCL16, SAP30L, TOP1MT, RARRES1, ZNF608, TYSND1, RAB2A, ATG4C, ALG8, TIAL1, SUSD4, DUSP12, TEX22, ENAH, GOLGA4, NGLY1, ST6GAL1,
CLDN9, VSIR, CTNNA1, SLC2A6, SLC38A10, THAP8, POLE3, IFNA21, UBE2J1, GALK1, PNLDC1, DPM3, KLF7, GSTM4, KCNQ1, TCFL5, SLC45A4, AASDHPPT, PSG9, PPP3CA, ITGB4, RNF223, IFNA1, ADAT2, CFD,
FASN, PDS5B, HMMR, CLEC18B, PRG3, SCUBE2, TRAPPC13, ATG9A, PARP10, PROB1, ZNF141, CATSPERH, LUC7L2, PNPLA6, SGSM3, NFATC1, LOC391003, COG7, CXCL2, ZNF689, AKR7A3, WDR6, DOLPP1, OTUD7A, ACACA,
LRRFIP1, KLHL12, HNRNPA2B1, TRAPPC2L, SLC12A6, CDC25B, NOXO1, DNAJC18, FAM120A, HLA-DQA1, NCOA4, CCL23, LAMTOR1, HADHA, IKBKG, HLA-A, MEI1, SLC38A1, UBALD1, CYB5B, STC1, OBSL1, FAM120AOS, DNAJC16, RAB1A,
ADAMTSL2, LOC105375355, RNASEH2C, ZNF511, TRMT61A, HKDC1, KRTCAP3, SLC34A1, UGT2B11, SUMF1, BICDL2, MALL, OR1C1, LRRC56, RMND5A, TTBK1, HHATL, UGT1A3, NOSIP, SMIM3, MIB1, CBX3, TMCO6, GTF2I, OR51A7
